microRNA set: sphinganine-1-phosphate aldolase activity (GO:0008117)
Species: Homo sapiens
Database: miEAA, GO Annotations indirect mature

microRNAs (100):
hsa-miR-4271 hsa-miR-4768-3p hsa-miR-323a-5p hsa-miR-124-3p hsa-miR-548v hsa-miR-125b-5p hsa-miR-6715b-5p hsa-miR-24-3p hsa-miR-6741-5p hsa-miR-4770 hsa-miR-3609 hsa-miR-4425 hsa-miR-3918 hsa-miR-3926 hsa-miR-125a-5p hsa-miR-541-3p hsa-miR-345-3p hsa-miR-3622a-5p hsa-miR-4284 hsa-miR-506-5p hsa-miR-526b-3p hsa-miR-876-3p hsa-miR-199b-3p hsa-miR-4645-5p hsa-miR-2114-5p
hsa-miR-7977 hsa-miR-4433a-3p hsa-miR-4708-5p hsa-miR-4796-3p hsa-miR-4640-5p hsa-miR-670-5p hsa-miR-4673 hsa-miR-4789-3p hsa-miR-6895-5p hsa-miR-3147 hsa-miR-125b-1-3p hsa-miR-564 hsa-miR-199a-3p hsa-miR-7-5p hsa-miR-155-5p hsa-miR-4524a-3p hsa-miR-4725-3p hsa-miR-143-3p hsa-miR-3129-5p hsa-miR-139-5p hsa-miR-7153-3p hsa-miR-1204 hsa-miR-4324 hsa-miR-519d-3p hsa-miR-4755-3p
hsa-miR-218-5p hsa-miR-6716-5p hsa-miR-101-3p hsa-miR-1268b hsa-miR-3064-3p hsa-miR-4726-5p hsa-miR-1226-3p hsa-miR-4319 hsa-miR-106b-5p hsa-miR-3681-3p hsa-miR-106a-5p hsa-miR-204-5p hsa-miR-6832-3p hsa-miR-92a-2-5p hsa-miR-548s hsa-miR-5002-5p hsa-miR-211-5p hsa-miR-4435 hsa-miR-4711-3p hsa-miR-6780b-5p hsa-miR-93-5p hsa-miR-7158-5p hsa-miR-1289 hsa-miR-20a-5p hsa-miR-27a-3p
hsa-miR-222-5p hsa-miR-6748-5p hsa-miR-8086 hsa-miR-20b-5p hsa-miR-654-5p hsa-miR-2110 hsa-miR-3148 hsa-miR-8485 hsa-miR-873-5p hsa-miR-216a-3p hsa-miR-17-5p hsa-miR-936 hsa-miR-4269 hsa-miR-6769a-5p hsa-miR-548ah-5p hsa-miR-1268a hsa-miR-4524b-3p hsa-miR-128-3p hsa-miR-892c-5p hsa-miR-4732-3p hsa-miR-27b-3p hsa-miR-6769b-5p hsa-miR-144-3p hsa-miR-6088 hsa-miR-767-5p
